GO term: SAGA-type complex
Species: Sus scrofa
Database: Gene Ontology annotations
Description: A histone acetyltransferase complex that acetylates nucleosomal histones H2B, H3, or H4 and is required for the expression of a subset of Pol II-transcribed genes. This complex includes the acetyltransferases GCN5/KAT2A or PCAF/KAT2B, several proteins of the ADA, SGF and SPT families, and several TBP-associate proteins (TAFs).
Identifier: GO:0070461
Synonyms: SAGA family complex
Parent terms: is a histone acetyltransferase complex
Child terms with annotated genes: SAGA complex (20); transcription factor TFTC complex (11); SLIK (SAGA-like) complex (2); ATAC complex (12)
Aspect: cellular component
Evidence codes: IBA biological aspect of ancestor; IEA electronic annotation

Genes annotated directly (2):
- TADA2A (transcriptional adaptor 2A): part of, IBA; IEA
- TADA2B (transcriptional adaptor 2B): part of, IBA; IEA

Genes annotated directly: part of, IEA (4):
- ENY2 (ENY2 transcription and export complex 2 subunit)
- ATXN7L3 (ataxin 7 like 3)
- SUPT20H (SPT20 homolog, SAGA complex component)
- TADA1 (transcriptional adaptor 1)

Further genes annotated to more specific terms (28):
- A0A287A7M6
- A0A8W4FJ90
- DR1 (down-regulator of transcription 1)
- K7GKB8
- KAT14 (lysine acetyltransferase 14)
- KAT2A (lysine acetyltransferase 2A)
- KAT2B (lysine acetyltransferase 2B)
- MBIP (MAP3K12 binding inhibitory protein 1)
- POLE3 (DNA polymerase epsilon 3, accessory subunit)
- POLE4 (DNA polymerase epsilon 4, accessory subunit)
- SGF29 (SAGA complex associated factor 29)
- SUPT3H (SPT3 homolog, SAGA and STAGA complex component)
- SUPT7L (SPT7 like, STAGA complex subunit gamma)
- TADA3 (transcriptional adaptor 3)
- TAF10 (TATA-box binding protein associated factor 10)
- TAF12 (TATA-box binding protein associated factor 12)
- TAF2 (TATA-box binding protein associated factor 2)
- TAF4 (TATA-box binding protein associated factor 4)
- TAF5 (TATA-box binding protein associated factor 5)
- TAF5L (TATA-box binding protein associated factor 5 like)
- TAF6 (TATA-box binding protein associated factor 6)
- TAF6L (TATA-box binding protein associated factor 6 like)
- TAF7 (TATA-box binding protein associated factor 7)
- TAF9 (TATA-box binding protein associated factor 9)
- TAF9B (TATA-box binding protein associated factor 9b)
- USP22 (ubiquitin specific peptidase 22)
- YEATS2 (YEATS domain containing 2)
- ZZZ3 (zinc finger ZZ-type containing 3)
